Organism: Danio rerio
Source: Alliance of Genome Resources curated wild-type expression
Aspect: zebrafish anatomy

Genes expressed here (19):
- septin8b (septin 8b): (Adult, RNA in situ) PMID:28414113
- dre-mir-153a (microRNA 153a): (Adult, RNA in situ) PMID:17711588
- pdlim3a (PDZ and LIM domain 3a): (Pharyngula:Prim-15, RNA in situ) PMID:17045553; (Pharyngula:Prim-5, RNA in situ) PMID:17045553
- alpl (alkaline phosphatase, biomineralization associated): (Adult, RNA in situ) PMID:32770041
- grm3 (glutamate metabotropic receptor 3): (Larval:Day 5, RNA in situ) PMID:23047810; (Larval:Protruding-mouth, RNA in situ) PMID:23047810
- creb1a (cAMP responsive element binding protein 1a): (Adult, immunohistochemistry) PMID:17531969
- fat1a (FAT atypical cadherin 1a): (Pharyngula:Prim-5, RNA in situ) PMID:15749076
- plxnb2b (plexin b2b): (Larval:Protruding-mouth, RNA in situ) PMID:20737504
- manf (mesencephalic astrocyte-derived neurotrophic factor): (Adult, immunohistochemistry) PMID:22898306
- slc16a2 (solute carrier family 16 member 2): (Pharyngula:Prim-15, RNA in situ) PMID:24877564
- prl2 (prolactin 2): (Adult, RNA in situ) PMID:19584915
- zfhx3b (zinc finger homeobox 3b): (Hatching:Long-pec, RNA in situ) PMID:29718741
- stau1 (staufen double-stranded RNA binding protein 1): (Pharyngula:Prim-5, RNA in situ) PMID:15567725; (Segmentation:20-25 somites, RNA in situ) PMID:15567725; 1 more
- cyp19a1b (cytochrome P450 family 19 subfamily A member 1b): (Adult, immunohistochemistry) PMID:16698076
- maoa (monoamine oxidase a): (Adult, RNA in situ) PMID:16917825
- gli2b (GLI family zinc finger 2b): (Pharyngula:Prim-5, RNA in situ) PMID:15614761
- grm2b (glutamate metabotropic receptor 2b): (Larval:Day 5, RNA in situ) PMID:23047810; (Larval:Protruding-mouth, RNA in situ) PMID:23047810
- septin8a (septin 8a): (Adult, RNA in situ) PMID:28414113
- thraa (thyroid hormone receptor alpha a): (Pharyngula:Prim-15, RNA in situ) PMID:24877564

Structure: telencephalic ventricle
Identifier: ZFA:0000696
Synonyms: lateral ventricle; telencephalic vesicle; ventriculi telencephali 
Parent terms: is a anatomical entity; is a multi-tissue structure; part of telencephalon
